GO term: cell projection assembly
Species: Homo sapiens
Database: Gene Ontology annotations
Description: Formation of a prolongation or process extending from a cell, e.g. a flagellum or axon.
Identifier: GO:0030031
Synonyms: formation of a cell surface projection
Parent terms: is a cellular component assembly; is a cell projection organization
Child terms with annotated genes: plasma membrane bounded cell projection assembly (412)
Aspect: biological process
Further genes annotated only to more specific terms: 411
Evidence codes: IDA direct assay; IMP mutant phenotype; ISS sequence or structural similarity

Genes annotated directly (4):
- PARVB (parvin beta): involved in, IMP PMID:15005707
- PDGFA (platelet derived growth factor subunit A): involved in, ISS
- QRICH2 (glutamine rich 2): involved in, IMP PMID:30683861
- RAC3 (Rac family small GTPase 3): involved in, IDA PMID:11956649
